Phenotype: radiation induced germ cell apoptosis variant
Species: Caenorhabditis elegans
Database: WormBase phenotype annotations
Description: Programmed cell death of germ cells caused by exposure to ionizing energy does not occur to the same extent as it does in control animals.
Identifier: WBPhenotype:0001850
Parent terms: is a germ cell resistant ionizing radiation; is a mutagen induced apoptosis variant
Child terms with annotated genes: radiation induced germ cell apoptosis resistant (19)

Genes whose perturbation gives this phenotype (1):
- set-2 (Histone-lysine N-methyltransferase set-2): (allele) WBPaper00051401

Further genes annotated to more specific terms (19):
- ced-13 (uncharacterized protein)
- ced-3 (Cell death protein 3 subunit p17)
- ced-4 (Cell death protein 4)
- ced-9 (Apoptosis regulator ced-9)
- cep-1 (Transcription factor cep-1)
- daf-2 (Insulin-like receptor subunit beta;Protein kinase domain-containing protein;receptor protein-tyrosine kinase)
- eel-1 (HECT-type E3 ubiquitin transferase)
- F45H10.2 (Cytochrome b-c1 complex subunit 8)
- garr-1 (putative H/ACA ribonucleoprotein complex subunit 1-like protein)
- hyl-1 (Ceramide synthase hyl-1;TLC domain-containing protein)
- ing-3 (Inhibitor of growth protein)
- inx-5 (Innexin-5)
- lagr-1 (putative ceramide synthase lagr-1)
- pdk-1 (3-phosphoinositide-dependent protein kinase 1)
- pro-2 (Nucleolar complex protein 2 homolog)
- rpoa-2 (DNA-directed RNA polymerase I subunit RPA2 homolog)
- ubh-2 (Ubiquitin carboxyl-terminal hydrolase)
- ubh-3 (Ubiquitin carboxyl-terminal hydrolase)
- W04D2.4 (C2H2-type domain-containing protein)
